GO term: cyclin-dependent protein kinase activity
Species: Candida dubliniensis CD36
Database: Gene Ontology annotations
Description: Cyclin-dependent catalysis of the phosphorylation of an amino acid residue in a protein, usually according to the reaction: a protein + ATP = a phosphoprotein + ADP.
Identifier: GO:0097472
Parent terms: is a protein kinase activity
Child terms with annotated genes: cyclin-dependent protein serine/threonine kinase activity (1)
Aspect: molecular function
Evidence codes: IEA electronic annotation

Genes annotated directly (2):
- CDC28 (cyclin-dependent serine/threonine-protein kinase): enables, IEA
- CD36_06280 (TFIIH complex serine/threonine-protein kinase subunit): enables, IEA
